TRAPPC3 (Homo sapiens): relations recorded in MSigDB transcription factor motif sets

TRAPPC3 has its expression controlled by BACH1; ELF2; JUN; MAZ; NRF1; PAX4; REPIN1; SP1; TCF12; TFAP4.